regulation of taurine biosynthetic process
Xenopus tropicalis, Gene Ontology annotations

Any process that modulates the rate, frequency or extent of taurine biosynthesis.

Identifier: GO:0062089
Parent terms: is a regulation of biosynthetic process; is a regulation of sulfur metabolic process
Regulates: regulates taurine biosynthetic process
Aspect: biological process
Evidence codes: ISS sequence or structural similarity

Genes annotated directly (1):
- lrrc58 (leucine rich repeat containing 58): acts upstream of or within, ISS
